GO term: response to dietary excess
Species: Bos taurus
Database: Gene Ontology annotations
Description: The physiological process in which dietary excess is sensed by the central nervous system, resulting in a reduction in food intake and increased energy expenditure.
Identifier: GO:0002021
Parent terms: is a response to nutrient levels; is a energy homeostasis
Child terms with annotated genes: reduction of food intake in response to dietary excess (3); diet induced thermogenesis (5)
Aspect: biological process
Evidence codes: IEA electronic annotation

Genes annotated directly (3):
- WNK4 (WNK lysine deficient protein kinase 4): involved in, IEA
- CNTN2 (contactin 2): involved in, IEA
- A0AAA9TJD5: involved in, IEA

Further genes annotated to more specific terms (7):
OMA1 UCP1 SORL1 GDF15 SCT GFRAL APPL2
